GOBP_NEGATIVE_REGULATION_OF_MAPK_CASCADE
Mus musculus, MSigDB 2026.2.Mm, GO biological process

negative regulation of MAPK cascade

Exact source: GO:0043409

Members (188):
Abca7, Abl1, Ace2, Adipoq, Agt, Aida, Akt1, Ankrd26, Apc, Apoe, Arrb1, Ash1l, Atf3, Btn2a2, C1ql4, Cav1, Cav3, Cblc, Cd300a, Cdc42se1, Cdk12, Cdk5rap3, Ceacam1, Chrna10, Chrna7,
Chrna9, Cnksr3, Cryba1, Csk, Cyld, Dab2, Dab2ip, Dact1, Dag1, Dlg1, Dmd, Dnaja1, Dok1, Dok2, Dsg3, Dusp1, Dusp10, Dusp13b, Dusp16, Dusp19, Dusp2, Dusp26, Dusp29, Dusp3, Dusp4,
Dusp5, Dusp6, Dusp7, Dusp8, Dusp9, Dynlt1b, E130311K13Rik, Efna1, Eif3a, Emilin1, Epha4, Ephb2, Errfi1, Ezr, F2rl1, Fbln1, Fem1a, Fktn, Flcn, Foxm1, Foxo1, Gba1, Gper1, Gps2, Gsk3b,
Gstp1, Gstp2, Gstp3, Hdac3, Hipk3, Hmgcr, Hsph1, Igf1, Igf1r, Il1b, Inppl1, Irak3, Itch, Itgb1bp1, Klf4, Klhl31, Lax1, Lemd2, Lif, Lmo3, Lyn, Mapk7, Mapk8ip1, Marveld3, Mecom,
Men1, Ncor1, Ndrg2, Nf1, Nf2, Nherf1, Nlrp12, Nlrp6, Nppa, Nup62, P2rx7, Pafah1b1, Paqr3, Pbk, Pbp2, Pdcd4, Pebp1, Per1, Phb1, Pik3cb, Pik3r2, Pin1, Pin1rt1, Pp2d1, Pparg,
Ppef2, Ppia, Ppp5c, Prdm15, Prkca, Prkcd, Prkn, Prmt1, Psca, Psmd10, Ptpn1, Ptpn2, Ptpn22, Ptpn5, Ptpn6, Ptprc, Ptprj, Ptprr, Qars1, Ranbp9, Rapgef1, Rgs14, Rgs2, Rnf149, Rps6ka6,
Sbno1, Sema6a, Sfrp1, Sfrp2, Sfrp4, Sfrp5, Sh2b3, Sh3gl2, Sh3rf2, Sirpa, Sirt3, Smad4, Smpd1, Spred1, Spred2, Spred3, Spry1, Spry2, Spry4, Stk38, Stmn3, Styxl2, Synj2bp, Taok3, Tbc1d10c,
Tlr4, Tlr9, Tnip1, Trem2, Trib1, Trib3, Trp73, Tsc2, Uchl1, Vrk3, Wnk2, Xbp1, Zmynd11
